# hsa-miR-4657

Organism: Homo sapiens
Source: Harmonizome dataset TargetScan Predicted Nonconserved microRNA Targets
Set type: microRNA
Association: target gene-microRNA associations predicted using nonconserved miRNA seed sequences
Measurement: association by computational motif search

Genes (367):
SANBR, ZNF326, MID1, KLHL6, ITM2B, CKLF, OLFM3, DISC1, C2orf78, RUFY3, KLC4, SLC25A40, KLF15, ACO1, NIPSNAP2, SPACA7, RPL26L1, SCAI, SLC39A13, SIPA1L2, IKBIP, STEAP3, OR11A1, ZSCAN12, P2RY13,
AGTR1, CPNE8, PLA2G12A, YWHAQ, SMIM14, UHMK1, ATP2C1, ZDHHC15, EIF2AK1, DTX4, PLEKHB2, ZNF225, TRAM1, DCAF13, NDUFAF5, KCNH7, B3GALT2, ASPH, ZPR1, MTRF1L, CTSH, MSTN, KIR2DL5B, EPS8, FAM216B,
FYRD1, COQ9, PRLR, DNAJC9, CETN2, SIGLEC8, KRT2, LAMP3, CDH5, SLAMF1, SLC5A12, JMY, TMEM182, GUCY1B1, MRAS, RHBDD1, OCLN, MTRNR2L1, MYO19, TRIM7, TRNAU1AP, SPCS2, TMEM163, RERE, RIMBP2,
TAFA4, GRPEL1, CHMP1B, SLC28A1, EMILIN2, DSTN, TBC1D2B, NLRC3, GJB2, DPT, TNFSF15, EFHC1, SPG7, SIRPA, ADH5, CNTD1, PDAP1, ZFYVE16, TMPRSS4, SCARA3, FLJ44635, SRXN1, DHFR, ZNF548, ZNF561,
LINC02915, DDI1, DYNC1I1, ZNF705A, KCNJ5-AS1, FZD6, GPR22, MSL3, AHSA1, FDXACB1, RSPO1, C8orf34, FOLR3, ZSCAN20, JPT1, MMP20, BEAN1, JAKMIP3, MLLT10, POP1, NAA25, HIVEP2, CLIP3, HDAC9, NSD3,
PTPN21, PGPEP1, BCKDHB, SLC2A2, BIN3, SYF2, NTRK2, RIMS2, SPPL3, SARM1, GCNT4, GTPBP4, LIPG, CC2D1B, PTGER3, PARM1, FBXO38, DKK4, APEX1, DAZ4, APLF, DAZ1, SLC25A46, SCG3, KCND1,
DAZ3, DAZ2, EGFL6, ATP10B, SCCPDH, DCTD, BMERB1, POPDC3, KRTAP4-3, PRR23B, FEZ1, VANGL2, SLCO1B1, ZNF230, CSNK1A1L, RDH8, RCCD1, HDGF, VBP1, MAPKAPK5, GALNT16, C1orf52, EBPL, GABRA6, AK9,
PARG, VANGL1, ABHD17C, IP6K2, BBX, DIPK1A, PAX4, EPG5, MMGT1, FCGR2C, SNX20, PDIA5, DTNA, LINC02872, RNASEH1, TEP1, C1QTNF7, TRIT1, IGSF10, RPTN, XRRA1, SRSF12, CALML4, GPR12, C5orf15,
PCSK1, YAP1, ZNF706, PDSS1, KRTAP1-5, MDGA2, PLAA, NEGR1, PLPPR5, VSIG1, GPD2, INPP5K, ANXA11, CNTN3, RAB5A, NOL3, BTLA, CCR4, EMP2, CERKL, LRCH1, GNAI1, ZNF551, ADAP2, GEN1,
PDE4DIP, ZSWIM6, TIGD6, ARPP19, LINC02909, GATAD1, ITGBL1, RBM34, SLC24A2, PPP1R1C, DNAJA2, C1orf226, AJUBA, SCD5, NKAPD1, FCMR, CCM2L, RGS4, LOC728819, GPM6B, MRPL44, DAPK1, SLITRK1, MACC1, LCOR,
CA8, NDST3, RFTN2, BTNL3, HOOK1, SMAD2, E2F6, NUAK1, C2CD4B, RPS6KC1, PRMT2, ZSWIM7, ZBTB8B, ARHGAP26, FYB2, CWC27, NEIL1, TRIP13, SH3BGRL2, NFKBIL1, PTGFR, SFXN1, VPS13D, VAMP4, CYP39A1,
EMB, LRATD2, AADAC, SLC6A13, ATP8B4, PABPC4L, ZNF331, EFNB2, ZSCAN23, IL12A, CCDC6, PABIR3, SH3BP2, ZNF514, CHST11, IL1R1, SRP9, ANKMY2, PCK2, EID2, ENY2, OLFML3, UPP2, R3HDM1, POF1B,
SLC35B1, SEMA6C, SDR9C7, IQCH, MAP7D2, ANKRD36, SPON1, ABCC5, ASB15, MMADHC, ZFAND4, ROBO2, TFDP3, CEP170, PHGDH, TEX2, PDGFD, AXL, FCN3, CCDC144A, BPIFA3, ADGRF5, RO60, ENTREP2, ATXN7L1,
PTPRH, ISY1, ERBB3, CYP2C18, C2orf69, CAP2, SLC5A6, RNF34, RASA1, RCBTB1, ZNF397, MAP4K2, BEND2, ACSL6, PSG1, TRAPPC3L, MAP6, ZNF585A, LINC02694, VPS13B, MAP6D1, SNED1, GNA14, SUMO4, MAPRE1,
LHFPL3, FCGR2A, FAR1, AMOTL1, NMT2, KIAA1671, ATXN7L3, ANGPTL7, DNAJB9, SIRT3, TIMM10B, LRRFIP1, SOX10, LOC401052, SEC22A, PLPP6, LINC02898

Link: http://www.targetscan.org/cgi-bin/targetscan/vert_70/targetscan.cgi?mirg=hsa-miR-4657
